Organism: Mus musculus
Source: Alliance of Genome Resources disease annotations
Evidence codes: IEA electronic annotation

Associated genes (1):
- Donson (downstream neighbor of SON): implicated via orthology, IEA based on DONSON (Hsa)

Disease: Meier-Gorlin syndrome 10
A Meier-Gorlin syndrome that is characterized by intrauterine growth retardation, short stature with proportionate microcephaly, microtia, and absent or hypoplastic patellae and that has material basis in homozygous mutation in the DONSON gene on chromosome 21q22.
Identifier: DOID:0051070
Parent terms: is a autosomal recessive disease; is a Meier-Gorlin syndrome
